Organism: Homo sapiens
Source: miEAA, miRTarBase mature

microRNAs (41):
hsa-miR-1229-3p, hsa-miR-1321, hsa-miR-210-5p, hsa-miR-218-5p, hsa-miR-30c-5p, hsa-miR-31-5p, hsa-miR-3175, hsa-miR-329-3p, hsa-miR-3612, hsa-miR-362-3p, hsa-miR-3925-3p, hsa-miR-4252, hsa-miR-4434, hsa-miR-4510, hsa-miR-4516, hsa-miR-4634, hsa-miR-4722-3p, hsa-miR-4739, hsa-miR-4756-5p, hsa-miR-4779, hsa-miR-562, hsa-miR-5703, hsa-miR-6127, hsa-miR-6129, hsa-miR-6130,
hsa-miR-6133, hsa-miR-650, hsa-miR-6512-3p, hsa-miR-6720-5p, hsa-miR-6727-3p, hsa-miR-6752-3p, hsa-miR-6760-3p, hsa-miR-6769a-3p, hsa-miR-6801-3p, hsa-miR-6810-3p, hsa-miR-6849-3p, hsa-miR-6858-3p, hsa-miR-6878-5p, hsa-miR-766-3p, hsa-miR-8485, hsa-miR-92b-3p

microRNA set: REXO2
